Disease: amyotrophic lateral sclerosis type 1
Species: Saccharomyces cerevisiae S288C
Database: Alliance of Genome Resources disease annotations
Description: An amyotrophic lateral sclerosis that has material basis in mutation in the SOD1 gene on chromosome 21. The most common type of familial ALS.
Identifier: DOID:0060193
Synonyms: ALS1; amyotrophic lateral sclerosis 1; FALS
Parent terms: is a autosomal dominant disease; is a autosomal recessive disease; is a amyotrophic lateral sclerosis
Evidence codes: IEA electronic annotation

Associated genes (3):
- SOD1 (superoxide dismutase SOD1): implicated via orthology, IEA based on SOD1 (Hsa), Sod1 (Dme), Sod1 (Mmu)
- SOD2 (superoxide dismutase SOD2): implicated via orthology, IEA based on Sod2 (Mmu)
- VPS54 (Vps54p): implicated via orthology, IEA based on Vps54 (Mmu)
